Organism: Homo sapiens
Source: Harmonizome dataset DGIdb Drug Targets 2026
Set type: drug
Association: protein-drug associations by data aggregation and curation
Measurement: association by data aggregation

Genes (7):
- CHRNA2 (cholinergic receptor nicotinic alpha 2 subunit)
- CHRNG (cholinergic receptor nicotinic gamma subunit)
- CHRND (cholinergic receptor nicotinic delta subunit)
- CHRNE (cholinergic receptor nicotinic epsilon subunit)
- CHRNB1 (cholinergic receptor nicotinic beta 1 subunit)
- CHRNA1 (cholinergic receptor nicotinic alpha 1 subunit)
- CHRM2 (cholinergic receptor muscarinic 2)

Gene set: DOXACURIUM
Link: https://dgidb.org/results?searchType=drug&searchTerms=DOXACURIUM
